Pathway: Rabeprazole Action Pathway
Species: Mus musculus
Database: PathWhiz, Enrichment Map gene sets
Identifier: PW000319
Note: members projected from human orthologs

Genes (9):
Atp4a Atp4b Ca1 Cckbr Chrm3 Gast Hrh2 Sst Sstr4
